GO term: ribosomal large subunit assembly
Species: Macaca mulatta
Database: Gene Ontology annotations
Description: The aggregation, arrangement and bonding together of constituent RNAs and proteins to form the large ribosomal subunit.
Identifier: GO:0000027
Parent terms: is a protein-RNA complex assembly; part of ribosome assembly; part of ribosomal large subunit biogenesis
Child terms with annotated genes: assembly of large subunit precursor of preribosome (1); mitochondrial large ribosomal subunit assembly (13)
Aspect: biological process
Evidence codes: IBA biological aspect of ancestor; IEA electronic annotation

Genes annotated directly (3):
- MDN1 (midasin AAA ATPase 1): involved in, IEA; IBA
- NOP53 (NOP53 ribosome biogenesis factor): involved in, IEA; IBA
- RPL5 (ribosomal protein L5): involved in, IBA; IEA

Genes annotated directly: involved in, IEA (5):
- A0A5F8A835
- BOP1 (BOP1 ribosomal biogenesis factor)
- MRTO4 (MRT4 homolog, ribosome maturation factor)
- RPF2 (ribosome production factor 2 homolog)
- RRS1 (ribosome biogenesis regulator 1 homolog)

Genes annotated directly: involved in, IBA (4):
- A0A1D5R9V0
- BRIX1 (biogenesis of ribosomes BRX1)
- A0A1D5QQN2
- MRM2 (mitochondrial rRNA methyltransferase 2)

Further genes annotated to more specific terms (13):
DDX28, DHX30, EIF6, FASTKD2, GTPBP10, GTPBP8, MALSU1, MRM3, MTERF4, MTG2, NSUN2, RCC1L, TUFM
